Gene set: MYLA
Species: Homo sapiens
Database: Harmonizome dataset DepMap CRISPR Gene Dependency
Description: T-Lymphoblastic Leukemia/Lymphoma cell line (Cancer Dependency Map)
Link: https://depmap.org/portal/cell_line/ACH-001134
Set type: cell line
Association: gene-cell line associations by sensitivity of cell line to gene knockdown
Measurement: relative cell proliferation

Genes (704):
KLHL8, IL2RB, HTR5A, IL2RA, IL2RG, SLC6A16, SLC25A32, GALNT6, PPP1R9A, SFXN1, GPR151, FCN3, FAM107B, PTPN2, SPEN, OR13C3, MTHFD2, POLDIP3, SIRT1, GAS2L1, JAK3, CDH26, C20orf144, TRAPPC12, ATG4D,
SHMT2, BHLHA9, BACH2, FSHB, RMC1, NDRG3, LRRFIP1, TLCD2, DDIT4L, SEMA3G, ARRB2, ZNF7, SLC44A5, TTLL5, ARMH4, TRAM1L1, SPATA22, C8G, JAK1, GAN, TRAP1, BCL11B, IKBKB, CABP7, IPMK,
CLDND2, MMP25, TMEM200C, ATP13A3, WNT2B, BATF3, TOM1, HSD17B6, CARNMT1, SIX5, CEP63, CHUK, ZNF713, MAP3K4, RXRB, LYSET, SPATC1L, FLYWCH2, SMIM20, ZNF414, C1orf74, GNAL, OR51S1, MEIS3, AHNAK2,
ALDH18A1, CCR1, NANS, RELB, FAXDC2, OR6F1, ARMH3, RNF149, SUSD4, KLHL4, DCP1B, ACKR1, PIAS4, TENM1, ATAD3C, TNFRSF4, SLC1A5, TMIGD1, TMEM222, HSD17B1, TXNDC15, CD28, ERI3, PUM3, MCC,
HSF2BP, MSS51, ZNF619, CREG2, HCRTR1, KRT33B, GDF9, CEP41, ATRAID, KCNQ4, IGFL2, IQSEC2, PLSCR3, PMFBP1, TMED4, CAMSAP1, TUBA4A, KPNA6, ZFP57, TMEM18, TEP1, AP3D1, APBA2, GADD45G, ZNF526,
EPB41, KRTAP10-11, ZNF195, TTC31, ADGRB3, GLRX, FOXD4L5, CRIPT, DNAAF2, TRAPPC9, AKNA, PHGR1, PRR12, GEN1, SPATS2L, NPRL2, SEC23IP, PRLH, MAN2A2, PKD1L1, TMEM147, ACOT7, KCNJ16, SLC52A2, CCND2,
SLC4A2, RPL22L1, SLAIN2, UPF3B, CBX7, ACTA1, ELMO1, CCL23, CELF3, CELA2A, NPNT, JAKMIP1, DUSP7, IKBKG, TSPAN6, CLPS, SURF2, TBC1D31, MUC6, OTUD7A, USP2, ZKSCAN5, VSIG10, TIGD5, NUP62CL,
TARBP1, SLC25A48, NR1I2, OR51M1, SKOR2, DEPDC5, MON1B, ABCC1, LCN12, CNTNAP1, DUS3L, DLGAP3, CCKAR, PDXK, IRF4, TMEM250, OR2G3, DMRT2, GDF15, GRHPR, DDX31, BBS2, SH3GL1, ALPK1, BATF,
SERP2, TRABD, MYL12A, AEN, HS3ST2, SMIM10, MAP1LC3B2, ITIH6, CRLF3, SAFB, CYP2U1, TRIP6, PNPLA1, STAG1, ZNF644, USP34, DAZAP1, TAS1R2, RNF186, GALNT18, PDSS2, CSTF2T, OR4F15, OR6B1, PHIP,
MMP1, CCL4, PPHLN1, LCP1, IFIH1, C1QL4, MYO5C, DNAJB13, CCNY, PRR35, COQ10B, GGT6, SLC5A6, PPP1R13L, SEZ6, GUCY1A2, FAM209B, LCN2, RHOT1, OTUB1, PPP1R3F, SLC26A6, KLHDC7A, SAMSN1, FBXO44,
GATA3, RBIS, ZNF674, FGF2, PRRT1, TRIM10, TMED1, ELF1, SUCO, SLC16A1, DZIP1L, SHF, ECT2L, REL, PKIG, SNX31, SLC22A12, ALKBH1, FSIP2, ITPR1, CLPTM1, RBCK1, OSBPL11, MCPH1, SLC9A7,
SNN, TCEAL9, OR2AT4, CD320, CCNT1, DYRK1A, AQP12B, ZDHHC24, HMGXB4, CCL24, AHSP, ADAMTS13, OXCT2, RNF111, RDH8, ZMAT3, ZNF488, LRATD1, SPSB4, FADS6, SRM, AMELX, FAM151A, DEFA6, FNBP1,
TST, KCTD17, ZNF98, CHRFAM7A, HTN1, CLRN1, CFC1B, CCSAP, EIF4H, MDFI, PLSCR4, SPIRE2, POU4F1, SSC4D, ITPK1, CDIP1, EEF1AKMT3, FAT4, CREB3L1, KRTAP4-4, TFR2, SET, GPRASP1, OSBPL5, IGSF21,
TUBB2A, CTHRC1, INPP5B, PLA2G4A, SHISA4, DHX40, EIF2AK4, NXPH4, MICAL3, ZNF443, TUFT1, YPEL3, MGMT, UBXN4, C1orf53, TCEAL2, EZH2, SPATA16, CKMT2, USF2, CDCA7, MKRN2, ARHGAP45, IGFBP5, LRRC58,
TAPBPL, EFHB, GDF10, PNPLA2, MYO7A, TIAL1, OR52E6, ERICH3, SPINK7, ANO7, FAM120C, DENND6A, CEP120, GRP, USP17L10, SCN2B, OR7C1, TRIM29, DDX39A, TSPYL2, CEND1, SYT7, SNX20, FZD7, CCDC157,
CNOT12, PADI3, SPSB2, TSTD1, OR56B1, OR1F1, VIT, RGS6, NR0B2, GFUS, HDAC6, PADI4, SLC29A1, CMTR2, C1QTNF9B, AK2, SEC24A, S1PR4, VAMP1, RPRM, NBR1, KRTAP3-1, CLCN2, SLC22A3, PTX4,
ALAS1, H4C9, SLC25A45, UBE2O, OR13C2, APOOL, POMGNT1, NDUFS6, RAB26, CEP83, LRIT1, IP6K2, TRAPPC2L, UCN2, D2HGDH, C10orf120, MED12L, SMARCC1, PPCS, RGR, LRP11, KNOP1, OR2G2, HIPK4, FAM131C,
RCC2, GJD2, UCHL1, GAB4, EPHB3, PRR7, ZNF493, ZNF785, OR56A3, ENAH, BIRC7, CDC42BPG, CRNN, GNB3, PTN, CELF6, ZNF174, ZNF2, PAN2, MTA2, PPP2R2A, RSPH6A, LINGO3, PLEKHA5, WIZ,
ZNF662, INTS13, DHX35, FBLN7, GALP, TCF23, ZBED2, AGO1, STUB1, GPR148, KLK9, CTXN1, ARHGEF4, GSTCD, SIT1, SOCS6, LCN10, WNT6, OR52A5, SCARF1, EXOC4, PCIF1, DENND11, MALL, UNCX,
C1orf162, SLC48A1, HAS1, TPM3, CST4, OR8H3, KRT2, BRAP, KCTD8, ZBTB2, GGA1, PDE4A, RNF38, AZIN1, FURIN, CYP19A1, SLF1, MIF4GD, ZP1, NR1D2, DSCC1, PITHD1, ZNF366, GABRE, FOXJ1,
CT47B1, NCLN, ZNF236, SMYD4, ZNF17, PSMB8, CAVIN2, TRO, AEBP2, TRMT13, AKR7A2, NEMP2, STARD3, CBFB, PHETA1, GRK6, SLC25A25, HPS3, TICAM2, HAS2, OR10G4, ARMC3, ARMCX4, HBS1L, IPO5,
SLC7A1, SLURP2, VMAC, IGFBP2, CLN6, CSGALNACT1, FCGR3B, ATP1B3, HPDL, MAF1, FOLR1, SLC35A4, TREML4, ROBO3, DNAAF4, INAFM1, CES2, USP35, OR52B6, FMNL1, GPR62, ROCK1, SMARCAD1, MICOS13, HMGCS2,
KRTAP9-9, LYLDT1, ZC3H10, MOB3C, TNFSF11, CRAMP1, PRR23A, HOXD3, CD86, PSTPIP1, GLTPD2, C20orf202, GATAD2A, CRABP1, CGB7, CPQ, KRTAP17-1, TMEM132B, GPR88, REG3G, GPBAR1, GDPD3, UBL7, RANGRF, OSR2,
GSTA1, HSD11B1L, C1orf122, SLC52A1, FADD, VN1R2, COG7, DUOX2, OR6P1, CEP57, C1orf115, PRSS3, PSMF1, KCNMB3, KDM5A, SYNCRIP, SCRN2, ADGRF1, GCM1, ADCY3, LINGO1, RFPL2, SPAG1, NMNAT1, PDE6G,
LYRM9, ZBTB1, ZBP1, ZW10, CYP26B1, FCRLA, GPR174, NIPA2, CIB2, WWC2, FBXO2, CLHC1, HMCES, FAAP24, CTDSP2, FUCA1, CERK, PLCXD3, PI4KB, ABR, HAVCR1, MYRIP, LRRC41, IL36RN, G6PD,
CCL27, CLCC1, ASCL2, CSNK2A1, PIP5K1C, TTLL6, MAGI1, CD70, OR51A4, FUBP1, CEP43, TSR3, TMEM43, LRRC42, OR14C36, SLC6A8, SLC6A11, SLC35D3, RMI2, CCDC171, MOB2, NOS1AP, UBE2D4, FEM1C, KRTAP5-1,
RNASEH2C, SPATA19, MDK, RNASE1, OSM, CLDN9, TRIR, DNMT3B, PLD5, SIN3B, CDH19, CWC25, PIERCE1, CACNB1, KNTC1, C19orf38, IGF2R, OGA, VKORC1L1, KLRC2, DEPP1, AGAP9, INS, ZNF468, RAB1A,
C7, MXD1, CLTA, TMC8, C2CD3, GATAD1, ICAM5, CAPS, AKR1D1, YWHAH, ZNF736, PARP16, EBF4, GNG12, MEGF8, RTCA, GNPTAB, LGALS9B, TREML1, CEP152, NANOGNB, SLC9A5, GCN1, DGLUCY, CAMLG,
NACA2, GLMN, ANKRD65, CEP135
